Organism: Homo sapiens
Source: Enrichr library Rare Diseases GeneRIF ARCHS4 Predictions
Set type: genes associated with a disease
Resource: https://www.ncbi.nlm.nih.gov/gene/about-generif

Genes (200):
XXBAC-BPG116M5.17, FGL1, C3P1, C9, GJB1, CFH, ALB, DPYS, GLYATL1, C8B, FCN2, ITIH4, AOX1, AGXT2, CD274, ARG1, F12, CYP2B6, ICAM1, LAP3, GLYCTK, ACOT12, ASGR2, PRODH2, HP,
AMBP, CYP4F2, FMO3, MASP2, C1RL, MAT1A, APCS, C4BPA, FGG, UGT2B10, NAT2, CFB, VTN, UGT1A3, GYS2, AMDHD1, CES1, TDO2, PLG, VNN1, MST1, CYP4A11, NR1H4, A1BG, C1R,
ABCB11, F2, FGB, MBL2, HAO1, HGFAC, PON1, ATF5, ADH6, G6PC1, C1S, ACSM2B, UGT1A1, SLC10A1, HAO2, CYP2E1, SDS, FETUB, HPN, TNIP1, PROC, ADH1C, UGT2B15, SERPINA4, RDH16,
ADH4, F9, SLC25A47, UGT2B4, ITIH3, BAAT, IL13RA1, INHBC, GC, GLYAT, HPD, ADH1B, ALDH4A1, CYP4A22, UGT1A4, CPB2, RP5-966M1.6, APOC2, PCK1, SLC28A1, SLC22A10, DMGDH, C5, SLC22A1, NUCB1,
APOA5, SLC38A3, ORM1, APOC3, AKR1C4, ANGPTL3, BHMT, C2, LRG1, HGD, RP11-35N6.6, KNG1, F13B, AADAC, FMO5, IGFALS, ACOX2, SLC2A2, TMPRSS6, GNMT, CYP27A1, C4A, SERPINA1, FGA, H6PD,
TMT1A, CYP2A6, SEC16B, AFM, ABCB4, NR1I2, UGT1A9, GCKR, F7, CFHR1, CFI, CYP2D6, AGXT, UGT2B7, ACSL1, SERPINA10, TMEM176A, SLCO1B1, PGLYRP2, ITIH1, SERPINF2, TAT, APOC4-APOC2, CYP2C8, HSD17B6,
C4B, UROC1, MGAT1, PAH, BCL3, CFHR5, MTND4P20, CYP2C18, CFHR3, APOC4, EHHADH, APOC1, CYP2C9, CFHR2, SELENOP, SERPINC1, SAA2-SAA4, PLGLB2, SLCO2B1, ANG, HPX, APOL6, ACSM5, ADH1A, CYP8B1,
RP4-608O15.3, C8A, ASL, SERPING1, OTC, C6, A1CF, SQOR, APOF, APOH, GBP7, EPHX1, ACSM2A, CFHR4, SAA4, LPA, ORM2, HRG, BHMT2, HPR, FTCD, F11, SLC22A7, C3, ABCG8

Set: Membranoproliferative glomerulonephritis type 2
